# ARNT (aryl hydrocarbon receptor nuclear translocator)

Organism: Homo sapiens
Source: ChEA3 tissue library, lung
Content: genes co-expressed with the factor in samples of this tissue

Co-expressed genes (300):
CGN, ENSA, SETDB1, POGZ, MBIP, BMF, TRAPPC6B, ZNF687, PI4KB, GATAD2B, CTTN, SNX6, DENND4B, PRKD1, BAZ1A, PIP5K1A, ILF2, SLC39A1, TDRKH, CYP1A1, CERS2, NKX2-1, BP-2171C21.6, MCL1, PCDHB17P,
PCDH20, PPFIA1, SNX27, INTS3, SRP54, VPS72, CDC42SE1, TARS2, GOLPH3L, RFX5, RALGAPA1, KRT78, FAM177A1, HECTD1, RPS27, MFSD6L, ALK, FOXA1, PCDHB3, ARHGAP5, CDC50A, PLXNB2, PRORP, BRMS1L, PSMD4,
PRKAR1A, VEZF1, SEMA3F, VPS36, LRP5, VPS45, CTDSP2, ADGRF5, C2CD5, CDC42BPG, ATP2A3, RPRD2, BP-2171C21.5, CRTC2, ARID1A, MARF1, GPBP1L1, TBC1D3, JTB, S100A13, PPP2R3C, TGOLN2, PUM2, EDC3, LFNG,
TAB2, CYYR1, THRAP3, ZSWIM5, DDX17, LEPR, TNRC18, PSMB4, FHL1, BMP5, PRUNE1, EAPP, ADH1B, TBX4, PREX2, PHF2, HES1, A2M, SLC40A1, CREBBP, CALCOCO1, PJA2, BICRAL, DGCR2, EFCAB14,
LHX6, RAP1A, ABI3BP, MRPL9, TNS1, ARRB1, CGNL1, PSMA6, ZDHHC20, CTSO, DYNLL2, RNF38, PER3, TPCN2, DYRK1A, PLEKHH2, EDNRA, TUFT1, KIDINS220, AFF1, RP11-496I2.7, ITSN2, ABCA8, PPIL2, RERE,
RAP2A, DIAPH1, SNX1, RAPGEF5, SELENOP, QKI, GNAT1, BCL2L2, MYO5C, MEF2A, CHRDL1, OAT, COL6A6, FAM13C, LYSMD1, DOCK4, SGPP2, ATXN1, BPIFA2, CACNA1H, ECM2, NCOA1, ENPEP, RAB19, SCN7A,
TSPAN12, MARCHF6, MYRIP, ERG, MAPK1, UBL3, TIA1, FZD1, FMO2, ATOSA, CD93, LDB2, CYBRD1, ATP11A, CLIC5, PCDH12, BCL9, ANKHD1, LRCH1, ALAD, TRIB2, HIPK1, SH3D19, CDC42, RNF31,
ABLIM1, EFCC1, PCMTD2, HOXC10, GUCY1A1, GNAQ, SELENBP1, GDF10, EIF4EBP2, NPNT, FBXL3, ZC3H13, SPARCL1, ZNF25, BCR, ADGRL2, FYCO1, LIFR, ETV1, GPRASP1, KLF3, SHROOM4, KDR, PWWP2A, NYNRIN,
PCDHB7, OGA, SACM1L, LTBP3, DUSP6, KCNS3, TLE3, CTNNA1, DACH1, ACTN2, LIMCH1, ITM2B, CD34, S100A14, SPRED2, DOCK9, CDO1, ARGLU1, PGLYRP4, TSPAN13, TEK, FHL5, GABPA, SLC44A2, GIMAP8,
BSDC1, CD302, RCOR3, WSB1, AFDN, CGGBP1, C1QTNF7, S100A6, KHNYN, SCEL, PLEKHG1, PDZD2, SMARCC2, IRF2BPL, BMPR2, GSE1, CDH5, MAMDC2, RASL12, PNRC2, TANC1, RNF144A, RORC, P2RY14, LMO7,
CELF2, MEF2C, CCND1, TACC1, PPP1R21, SOWAHB, GRK3, CSDE1, ARAP1, TNRC6C, MYH9, AOC3, CDC50B, SRSF5, PI4KA, NEK7, EIF4E3, EPAS1, VEGFD, MAOB, YPEL2, IGSF10, LPIN2, DAAM2, PDS5B,
SMARCA2, GPC3, KMT5B, GPD1L, EDNRB, RXFP1, TJP2, SHANK2, ITGA8, NBEAL2, LTBP4, ARHGAP31, ERAP1, UTRN, FNBP1L, SORT1, PTPRB, TMEM63A, MBTD1, AQP4, ATF7, TBCEL, SCNM1, ZRANB2, MFSD6
